Organism: Homo sapiens
Source: Enrichr library Rare Diseases GeneRIF ARCHS4 Predictions
Set type: genes associated with a disease
Resource: https://www.ncbi.nlm.nih.gov/gene/about-generif

Genes (200):
CTNND1, PKP3, TMEM63B, CWH43, ADGRF4, ABCA12, TAOK2, KLK7, IVL, ISY1-RAB43, INF2, ACTN4, SCAF1, NCOR2, F11R, KRTDAP, VAV2, SNX33, TRIM29, ANXA8L1, GRHL3, PPL, RRBP1, KRT16, TP63,
FGFBP1, CDSN, ADAM15, WFDC5, NECTIN1, ANKRD52, FAM120A, COL17A1, LAD1, PTPRF, TNS4, BCL9L, FAT2, PNLIPRP3, SACK1H, CLCA2, MAP3K6, UPF1, SEC61A1, GJB3, DSG1, CLDN1, RAB25, ESRP2, GNB2,
RPS6KA4, GJB4, PTHLH, SDC1, SEMA4B, KRT6A, MYO1C, CERS3, MYO1E, RXRA, ABCC1, ALS2CL, DSP, KRT14, CDC42BPB, SFN, SERPINB13, EVPL, PTPRK, PKP1, NACC1, DUOXA1, CEP170B, FERMT1, ERF,
C22orf23, SERPINB5, DNM2, KRT6B, LYPD3, STK24, BAIAP2L1, NIBAN2, ELMO3, PXN, PCNX3, FLII, NDST1, DSG3, GJB5, CHPF2, MGAT4B, KLK5, TINAGL1, ANXA8, LAMA3, KLF5, KDM5C, EIF4G1, SERINC2,
MYH9, KRT5, RARG, KRT75, KRT17, PPARD, GANAB, MICALL1, MYOF, APH1A, ARHGEF5, GAK, SEMA3F, PLXNA1, NOP9, NFE2L1, ACTN1, ALOXE3, DMKN, BLTP2, INTS1, HR, SDC4, MYO1B, DSC3,
ST14, CAST, S100A14, PIEZO1, ITPKC, CAPN1, SH3PXD2A, SBSN, CALML3, JAG2, PLCB3, GPR107, IFFO2, NDRG1, ITGB6, AQP3, SEC16A, SBNO2, ITGA3, CNOT12, PGLYRP3, MOGS, SPINT1, LGALS7, GIPC1,
C1orf116, SCRIB, SHC1, SUPT6H, TACSTD2, LSR, SACK1G, ITPR3, HDLBP, LIMK2, GJB6, AHNAK2, RAB35, MINK1, CDC42BPG, MST1R, TMEM127, CAPNS2, TGM1, GPR87, SLC9A1, CELSR1, PLXNB2, LAMC2, ZDHHC5,
LAMB3, CDH1, LAMP1, KRT6C, CTNNA1, PERP, TMBIM1, NHSL3, IL20RB, LRP10, AKT1, CAPNS1, IRF6, DSC2, PHRF1, SACK1B, CLTB, GJB2, FLNB, EPS8L2, JUP, KCTD11, CDH3, TJP2, ZNF750

Gene list: Aplasia cutis congenita
